Gene list: guillain-barre syndrome
Species: Homo sapiens
Database: Harmonizome dataset GAD Gene-Disease Associations
Description: An autoimmune disease of peripheral nervous system that causes body's immune system to attack part of the peripheral nervous system. (Human Disease Ontology, DOID_12842)
Set type: disease
Association: gene-disease associations curated from genetic association studies
Measurement: genetic association by data aggregation from genome-wide association and other genetic association studies

Genes (15):
APOE CD1A CD1E FCGR2A FCGR3A FCGR3B HLA-DQA1 HLA-DQB1 HLA-DRB1 IL10 MBL2 MMP9 NOS2 NR3C1 TNF
